microRNA set: cardiac pacemaker cell differentiation (GO:0060920)
Species: Homo sapiens
Database: miEAA, GO Annotations indirect mature

microRNAs (58):
- hsa-miR-1231
- hsa-miR-1246
- hsa-miR-1277-5p
- hsa-miR-1292-5p
- hsa-miR-148a-5p
- hsa-miR-183-5p
- hsa-miR-190a-3p
- hsa-miR-200b-3p
- hsa-miR-200c-3p
- hsa-miR-204-5p
- hsa-miR-211-5p
- hsa-miR-24-1-5p
- hsa-miR-24-2-5p
- hsa-miR-3074-3p
- hsa-miR-3128
- hsa-miR-3129-3p
- hsa-miR-3201
- hsa-miR-339-3p
- hsa-miR-3613-3p
- hsa-miR-3658
- hsa-miR-3667-3p
- hsa-miR-429
- hsa-miR-4318
- hsa-miR-4470
- hsa-miR-4471
- hsa-miR-4668-5p
- hsa-miR-4693-5p
- hsa-miR-4711-3p
- hsa-miR-4720-5p
- hsa-miR-4755-5p
- hsa-miR-4768-5p
- hsa-miR-4791
- hsa-miR-4799-3p
- hsa-miR-5004-5p
- hsa-miR-5006-3p
- hsa-miR-5011-5p
- hsa-miR-5088-3p
- hsa-miR-511-5p
- hsa-miR-5583-5p
- hsa-miR-5585-3p
- hsa-miR-5588-5p
- hsa-miR-5708
- hsa-miR-623
- hsa-miR-642b-5p
- hsa-miR-6771-3p
- hsa-miR-6780a-3p
- hsa-miR-6809-3p
- hsa-miR-6833-3p
- hsa-miR-6845-3p
- hsa-miR-6868-5p
- hsa-miR-6873-3p
- hsa-miR-6881-3p
- hsa-miR-7111-3p
- hsa-miR-8059
- hsa-miR-8076
- hsa-miR-8084
- hsa-miR-877-3p
- hsa-miR-892a
